CAAX-protein geranylgeranyltransferase activity
Bos taurus, Gene Ontology annotations

Catalysis of the reaction: geranylgeranyl diphosphate + protein-cysteine = S-geranylgeranyl-protein + diphosphate. This reaction is the formation of a thioether linkage between the C-1 atom of the geranylgeranyl group and a cysteine residue fourth from the C-terminus of the protein. The protein substrates have the C-terminal sequence CA1A2X, where the terminal residue, X, is preferably leucine and A2 should not be aromatic. Known substrates include most g-subunits of heterotrimeric G proteins and Ras-related GTPases such as members of the Ras and Rac/Rho families.

Identifier: GO:0004662
Synonyms: geranylgeranyl-diphosphate:protein-cysteine geranyltransferase activity; geranylgeranyltransferase type I activity; GGTase-I activity; GGTaseI activity
Parent terms: is a protein geranylgeranyltransferase activity
Aspect: molecular function
Evidence codes: IBA biological aspect of ancestor; IDA direct assay; IEA electronic annotation; ISS sequence or structural similarity

Genes annotated directly (2):
- FNTA (farnesyltransferase, CAAX box, subunit alpha): contributes to, IEA; IBA | enables, IEA
- PGGT1B (protein geranylgeranyltransferase type I subunit beta): contributes to, IEA; IBA | enables, IEA; ISS

Complexes and other annotated entities (1):
- Protein geranylgeranyl transferase type I complex: enables, IDA PMID:7651144
